positive regulation of developmental process
Homo sapiens, Harmonizome dataset GO Biological Process Annotations 2025

Any process that activates or increases the rate or extent of development, the biological process whose specific outcome is the progression of an organism over time from an initial condition (e.g. a zygote, or a young adult) to a later condition (e.g. a multicellular animal or an aged adult). (Gene Ontology, GO_0051094)

Link: http://amigo.geneontology.org/amigo/term/GO:0051094
Set type: biological process
Association: gene-biological process associations from curated gene annotations
Measurement: association by literature curation

Genes (246):
NUMA1, BMP4, PA2G4, DPF1, SRF, VIL1, SOX5, PGAM5, TAPT1, INS, RREB1, VHL, TGFBR1, BMP2, TGFB1, SHANK1, ZNF703, LLPH, SMARCA2, INSM1, BCL7C, DDHD1, TLE6, PBRM1, FMR1,
DLG5, SAP30, CAMK2B, RBBP7, COBL, TET1, PACSIN1, TRPM4, KDR, NR2C2, DAG1, ZNF268, MARCHF5, SMARCC1, BRMS1L, PAXIP1, ARID1B, SINHCAF, CXCR4, SMARCC2, KRT2, WNT5A, SMAD1, CCN4, LRIF1,
PAX2, DNM1L, FOXA2, KMT5C, SS18, MMRN2, PHLDB1, SAP30L, TMEM119, NEURL1, ODAPH, SUDS3, OGT, MIXL1, PPP1R13L, TNXB, VPS35, SERPINF2, SCX, SAP130, HMCES, MAD2L2, AMTN, HDAC2, BCL7B,
CDC20, SMURF2, NEUROD4, BMP7, TFRC, SMARCD3, APELA, PLD6, NFATC3, RAPGEF3, OTX2, AREG, NCOA3, BMP1, FGFR1, AGR2, ING3, LLGL1, CXCL12, SIRT6, IRGM, CPEB3, LEP, ARID2, NEUROD1,
LRP8, PSEN1, KHDC3L, FBXO5, BASP1, ANAPC2, PDGFB, CLASP2, TNF, GDNF, ACVR1, SHLD3, SORL1, NRXN1, VEGFA, PTN, CORO1B, PRKAA1, PPARG, MIURF, SOX9, DVL2, ESRRB, UTP25, CEBPB,
C1QBP, BMPR2, ACVR1B, SHH, DPF2, NLGN1, FOXO6, SOX6, YME1L1, TMEM79, LHX1, ELAPOR2, PRKN, FOXD1, CTNNB1, SIN3A, SHLD2, ACTL6B, BCL7A, PRL, DSG2, SYDE1, PHLDB2, ACTL6A, REPS1,
ARID1A, CORO1C, NCOA1, VLDLR, ISL1, TP53BP1, DVL1, BICRAL, GJA1, RALA, MAP3K13, MCU, PHF10, VPS72, POTEF, SMARCA4, DLX2, EDN3, XBP1, APOE, MSTO1, PPP3CA, MDK, RBBP4, CAMK1,
ING1, BRD9, CCN6, LEF1, SHANK3, NLRP5, AURKA, ALK, SPIRE1, ENPP2, SHLD1, B4GALT5, BMP5, NEUROD2, RPS6KA3, ARID4B, SRC, CLASP1, SMARCE1, BNIP3, LPL, CCN2, DAB2IP, WT1, ARHGEF7,
ZDHHC15, CCN3, SMARCD2, C21orf91, RELN, MUL1, PLCB1, KRT10, BRD7, REST, SOX8, FZD4, BICRA, CCN5, DLX1, SLC6A6, SIRT1, BMPR1B, ZBED3, MFF, HDAC1, ZP3, ARID4A, LGALS12, GSK3B,
DCN, POU4F2, PINK1, HSP90AB1, FST, KMT5B, SMARCD1, FGF8, NCOA2, MIEF2, DPF3, AGO2, RTN4, BMPR1A, SMARCB1, RPS6KA1, ZBTB16, INSR, RBM19, DVL3, ZDHHC6
